Set: intrinsic component of mitochondrial inner membrane (GO:0031304)
Species: Caenorhabditis elegans
Database: WormEnrichr library Coexpression Predicted GO Cellular Component 2018
Set type: genes predicted for the term from their co-expression with genes already linked to it

Genes (184):
him-3, M7.7, M05D6.1, spch-1, C27D8.1, ZK507.3, cps-6, nduf-6, acdh-4, spch-2, lpd-5, F26A1.3, best-25, phb-2, mrpl-19, alg-3, ZK945.8, acdh-8, ndus-8, Y73B6A.1, C27D6.11, elo-8, mev-1, C16A3.5, coq-5,
ttbk-8.1, mrps-24, F38E1.3, B0524.2, K07A3.3, ndab-1, tsp-18, sucl-2, C56A3.8, tag-191, ife-1, B0218.5, gskl-2, ZK970.8, gsp-3, mtss-1, ndub-8, Y39G8C.2, spe-4, ttbk-8.2, best-26, C34B2.3, F41G3.5, spe-41, ndua-12,
C02G6.2, bckd-1B, Y69F12A.1, R10D12.10, F59A6.4, daf-31, T05F1.8, nduv-2, W02B12.12, C28F5.4, frk-1, F54A3.5, spe-6, C14B9.10, har-1, spe-11, mrpl-21, ZK354.6, C06A8.6, tin-10, C28A5.6, ttbk-2.2, ZK354.2, msd-4, fog-3,
fer-1, F35C11.3, ttbk-2.1, cyn-1, kin-35, best-12, ZK507.1, C08F8.6, ZC581.2, clpp-1, Y106G6E.1, K09E4.1, ptp-5.1, C09D4.3, K06H7.8, R13H9.6, pbs-3, T05A7.6, K11C4.1, nduf-7, cyc-2.2, best-11, T09A5.5, msd-1, natb-1,
W03G9.5, pas-2, pas-1, mrps-12, mrps-2, mrpl-41, spe-44, ndua-2, pck-3, asg-2, sams-5, mrpl-22, Y44A6D.5, sod-2, tsp-19, smz-2, T15B12.2, exl-1, best-6, C14C10.1, F33D11.7, twk-37, F32B4.2, sdhd-1, mppb-1,
spch-3, moma-1, F25F2.1, F23C8.8, C55B7.10, F53C3.1, ivd-1, htas-1, alg-4, C09B9.85, T11F8.4, cox-15, T19D12.5, his-70, klp-17, msd-2, nduf-5, T05C12.1, H05L14.1, paf-1, taco-1, T27E9.2, C14A4.13, mrps-11, mrps-14,
D2024.1, F26A1.4, nuo-2, F21F3.2, cpb-2, cri-3, obr-2, Y106G6D.4, fis-1, D2045.5, W06F12.3, Y38H8A.4, C50F4.10, mai-2, C10G11.8, smz-1, ZK666.8, R119.3, C49C8.1, nuo-6, psme-3, ant-1.4, mrps-18B, mrpl-10, spe-55,
tag-344, gsp-4, cdc-25.4, B0207.7, C50H2.7, W03A5.1, ndub-3, C05C12.1, F36H12.9
